microRNA set: NONHSAG041005
Species: Homo sapiens
Database: miEAA, NPInter precursor

microRNAs (9):
- hsa-mir-107
- hsa-mir-137
- hsa-mir-181c
- hsa-mir-181d
- hsa-mir-206
- hsa-mir-216b
- hsa-mir-448
- hsa-mir-6766
- hsa-mir-6838
